babesiosis
Mus musculus, Alliance of Genome Resources disease annotations

A parasitic protozoa infectious disease that has symptom mild fevers and has symptom anemia described as malaria-like symptoms caused by a protozoan of genus Babesia, which reproduce in red blood cells and cause hemolytic anemia. They are transmitted by Ixodid ticks or by blood transfusion. Babesiosis is a zoonotic disease.

Identifier: DOID:9643
Synonyms: Babesia Parasite Infection; babesia parasite infections; Babesiases; Babesiasis; Babesioses; Human Babesioses
Parent terms: is a Tick-Borne Diseases; is a Protozoan Infections, Animal
Evidence codes: IEA electronic annotation

Associated genes (1):
- Pecam1 (platelet/endothelial cell adhesion molecule 1): marker via orthology, IEA based on PECAM1 (Hsa)
